Kinase: CLK4 (CDC like kinase 4)
Species: Homo sapiens
Database: KEA3, GTEx.coexp library
Content: genes co-expressed with the kinase across GTEx samples

Co-expressed genes (300):
ABCG4, ABLIM1, ACAP3, ACP7, ADAM11, ADAM20P1, ADAM22, ADAMTS18, AKAIN1, ALS2, AMER3, ANK3, ANKRD6, ANKS6, ARHGEF33, ARVCF, ASIC3, BARHL1, BARHL2, BRICD5, C20orf204, C2CD5, CA10, CACNA1A, CACNG2,
CADM3, CADPS2, CALN1, CAMK4, CAMKK2, CAPRIN2, CARMIL3, CBLN1, CBLN3, CCDC175, CCDC177, CCN6, CCNP, CDH15, CDH18, CDH22, CECR2, CELF1, CELSR3, CERS5, CHD7, CHN2, CHRD, CKMT1B, CLVS2,
CNPY1, CNTN6, COL13A1, COL27A1, CPLX4, CROCCP2, CROCCP3, CRTAM, CRTC1, DAB2IP, DGCR5, DHDDS, DIRAS2, DISP2, ELAVL3, EN2, ENO2, EPB41, ERVV-1, ETV1, FAM106A, FAM131C, FAT2, FGF17, FGF3,
FGF9, FSTL5, GABRA6, GABRD, GACAT2, GALNT9, GAS7, GLCE, GNG13, GOLGA8A, GPATCH8, GPR137C, GPR83, GRAMD1B, GRIA4, GRID2, GRIK2, GRIN2C, GRIPAP1, GRM1, GRM4, HECTD4, IGDCC3, IGLON5, IGSF21,
IQSEC3, JMJD1C, KCNA1, KCNAB3, KCNC1, KCND2, KCNJ3, KCNK9, KCTD2, KDM4C, KIAA0087, KIAA0513, KIAA1614, KLHL3, L1CAM, LAS1L, LCN8, LDLRAP1, LINC00304, LINC01772, LINC02010, LINC02054, LINC02552, LUC7L3, LZTS3,
MAB21L1, MADD, MAP3K12, MAPK8IP3, MAPKBP1, MATCAP1, MCF2L, MCM3AP-AS1, MDGA1, MEGF11, MICAL2, MICAL3, MIR124-1HG, MMP24, MORN1, MTBP, MTCL1, MTCL2, MYT1, NDUFA6-DT, NEUROD1, NEUROD2, NISCH, NPFFR1, NPTX1,
NREP, NRG4, NRIP2, NRXN2, NRXN3, OIP5-AS1, OR1F1, OSGEP, OTX2, PAK5, PAX6, PAXIP1, PCBP4, PCDHA11, PCDHA2, PCDHA5, PCDHA8, PCDHA9, PCDHGC4, PCLO, PDE6C, PHEX-AS1, PISD, PKD1, PKIB,
PLA2G4B, PLEKHD1, PLEKHG5, PLK5, POLB, POLR3F, PPFIA4, PPIP5K1, PRCD, PRKCZ-AS1, PRMT7, PRR35, PRRT2, PSD3, PTCHD1, PTPN4, PTPRR, PVALEF, RAB37, RAPGEF6, RASGEF1C, RBFOX2, RBFOX3, RELN, RGS11,
RIMS1, RIT2, RNF112, RNF146, RPAP2, RUFY2, RUNX1T1, SCN2A, SCRT2, SFI1, SH3GL2, SHF, SHISA8, SKI, SKOR1, SLC12A5, SLC1A6, SLC22A31, SLC24A5, SLC26A5, SLC35F4, SLC6A7, SLC8A2, SPHKAP, SPIN3,
SPTBN4, SRGAP3, SRRM3, SRRM4, SS18L1, SSPOP, STARD4-AS1, STRC, STRCP1, STXBP1, STXBP5L, SYNE1, SYNGR1, SYT2, SYT4, TARBP2, TAS2R4, TDRKH-AS1, TENM1, TFAP2E, TIAM1, TLE2, TLX3, TMC2, TMEM120B,
TMEM132E, TMEM145, TMEM151B, TMEM178A, TMEM266, TNFRSF25, TRANK1, TRIM11, TRIM3, TRIM67, TRIM9, TRMT9B, TRPM3, TSC1, TSPAN9, TUBB4A, UBAP1L, UNC80, UNCX, USP32P2, USP45, VAX2, VN1R1, VPS53, VSX1,
VWC2, WAC, WSCD2, XKR7, YPEL4, ZBTB18, ZFYVE28, ZIC1, ZIC2, ZIC3, ZIC4, ZIC5, ZNF157, ZNF30, ZNF337, ZNF382, ZNF461, ZNF493, ZNF521, ZNF549, ZNF596, ZNF702P, ZNF767P, ZNF781, ZP2
